Organism: Mus musculus
Source: Alliance of Genome Resources curated wild-type expression
Aspect: anatomical structure

Genes expressed here (3):
- Spp1 (secreted phosphoprotein 1): (TS28, RNA in situ) PMID:18618131
- Aqp1 (aquaporin 1): (TS28, immunohistochemistry) PMID:15496149; (TS28, immunohistochemistry) PMID:18618131
- Sst (somatostatin): (TS28, immunohistochemistry) PMID:15496149

Structure: loop of Henle thin descending limb
Identifier: EMAPA:35514
Parent terms: part of loop of Henle descending limb
